late onset Parkinson's disease
Homo sapiens, Rat Genome Database disease ontology annotations

A Parkinson's disease characterized by onset of motor symptoms typically after 60 years of age.

Identifier: DOID:0060892
Synonyms: late onset Parkinson disease; late onset Parkinson disease, hereditary; PD
Parent terms: is a Parkinson's disease
Child terms with annotated genes: Parkinson's disease 1 (1); Parkinson's disease 8 (1); Parkinson's disease 4 (1); Parkinson's disease 17 (1); Parkinson's disease 14 (2); Parkinson's disease 22 (1); Parkinson's disease 21 (1)
Evidence codes: IAGP association of genotype and phenotype

Genes annotated directly (21):
- ADH1C (alcohol dehydrogenase 1C (class I), gamma polypeptide): IAGP from OMIM; IAGP from ClinVar PMID:25741868
- ATXN2 (ataxin 2): IAGP from ClinVar | susceptibility, IAGP from OMIM
- ATXN3 (ataxin 3): IAGP from OMIM; IAGP from ClinVar PMID:25741868
- ATXN8OS (ATXN8 opposite strand lncRNA): IAGP from OMIM
- DNAJB6 (DnaJ heat shock protein family (Hsp40) member B6): IAGP from ClinVar PMID:25741868
- DNAJC13 (DnaJ heat shock protein family (Hsp40) member C13): IAGP from ClinVar PMID:25741868
- EIF4G1 (eukaryotic translation initiation factor 4 gamma 1): IAGP from ClinVar; IAGP from OMIM; IAGP from ClinVar PMID:22658323; 1 more
- GAMT (guanidinoacetate N-methyltransferase): IAGP from ClinVar PMID:19394250
- GBA1 (glucosylceramidase beta 1): IAGP from ClinVar; IAGP from ClinVar PMID:10079102; IAGP from ClinVar PMID:10744424; 5 more | susceptibility, IAGP from OMIM
- GLUD2 (glutamate dehydrogenase 2): IAGP from ClinVar PMID:25741868
- GSTP1 (glutathione S-transferase pi 1): susceptibility, IAGP PMID:17250723
- HLA-DRA (major histocompatibility complex, class II, DR alpha): IAGP PMID:21791235
- LRRK2 (leucine rich repeat kinase 2): IAGP from ClinVar PMID:15541309; IAGP from ClinVar PMID:28492532
- MAPT (microtubule associated protein tau): IAGP from ClinVar PMID:10514099; IAGP from ClinVar PMID:25741868 | susceptibility, IAGP from OMIM
- NR4A2 (nuclear receptor subfamily 4 group A member 2): IAGP from ClinVar; IAGP from ClinVar PMID:15079038; IAGP from ClinVar PMID:25741868
- PARK7 (Parkinsonism associated deglycase): IAGP from ClinVar
- PINK1 (PTEN induced kinase 1): IAGP from ClinVar
- PODXL (podocalyxin like): IAGP from ClinVar PMID:26864383
- PSAP (prosaposin): IAGP from ClinVar; IAGP from OMIM; IAGP from ClinVar PMID:1350885; 4 more
- TBP (TATA-box binding protein): IAGP from ClinVar PMID:24033266; IAGP from ClinVar PMID:25741868 | susceptibility, IAGP from OMIM
- VPS35 (VPS35 retromer complex component): IAGP from ClinVar

Further genes annotated to more specific terms (4):
CHCHD2, PLA2G6, SLC39A14, SNCA
